Leigh Syndrome Due To Mitochondrial Complex II Deficiency
Homo sapiens, Enrichr library DisGeNET

Set type: genes associated with a disease
Resource: https://www.disgenet.org

Genes (15):
COX15, MT-ATP6, MT-ND3, MT-ND5, NARS2, NDUFA10, NDUFA9, NDUFAF5, NDUFS4, NDUFS8, NDUFV1, POLG, SCO2, SDHA, SURF1
